microRNA set: regulation of cell growth (GO:0001558)
Species: Rattus norvegicus
Database: miEAA, GO Annotations indirect mature

microRNAs (5):
rno-miR-200a-3p rno-miR-106b-5p rno-miR-30c-1-3p rno-miR-450a-5p rno-miR-93-5p
